Organism: Mus musculus
Source: Enrichr library MGI Mammalian Phenotype Level 4 2024
Set type: genes associated with a phenotype
Resource: http://www.informatics.jax.org/

Genes (107):
Aak1 Abcb5 Adgrg7 Adipor1 Agtpbp1 Aif1l Alms1 Ap4s1 Arl6 Arl6ip6 Atp13a4 Bmp4 Brd4 Cacna1f Cacna2d4 Cc2d2a Ccdc181 Ccnt2 Cd46 Cep19 Cep250 Cerkl Cidea Ckap5 Clcc1
Clcn2 Crb1 Crx Cstb Ctsh Cx3cr1 Dazap2 Dnd1 Rho Efcab14 Eif2b5 Eif4h Eml2 Erc2 Foxf2 Fscb Ginm1 Gins4 Gkap1 Gnb1 Gngt2 Gpr75 Hibadh Hmmr Ino80d
Irf3 Itgb8 Jcad Nrl Lmo7 Lrp5 Map3k1 Mapk8 Mboat4 Mccc1 Mcoln1 Mef2d Mertk Mfsd2a Mif4gd Mpp2 Myh2 Ndp Nek1 Nlrp2 Nr2e1 Nr2e3 Pank2 Pcare Pde4dip
Pde6b Phlpp1 Pigq Plscr1 Poglut1 Polr1a Prph2 Puf60 Rd3 Rimoc1 Rnf44 Rps6kc1 Rs1 Rspo1 Sirpa Slc44a1 Stra6 Sun1 Timm50 Tlcd3b Tmem98 TP53BP2 Trib2 Trim59 Ttll3
Uchl3 Vldlr Yipf5 Zbtb5 Zfpl1 Zmym2 ZNF160

Set: Abnormal Retina Outer Nuclear Layer Morphology MP:0003731
